Organism: Homo sapiens
Source: DisGeNET, all sources
Class: Disease or Syndrome

Score 0.3 or more (9):
- BCS1L (BCS1 ubiquinol-cytochrome c reductase complex chaperone)
- COX10 (cytochrome c oxidase assembly factor heme A:farnesyltransferase COX10)
- COX15 (cytochrome c oxidase assembly factor COX15)
- ECHS1 (enoyl-CoA hydratase, short chain 1)
- NDUFS3 (NADH:ubiquinone oxidoreductase core subunit S3)
- NDUFS4 (NADH:ubiquinone oxidoreductase subunit S4)
- SDHA (succinate dehydrogenase complex flavoprotein subunit A)
- SURF1 (SURF1 cytochrome c oxidase assembly factor)
- TACO1 (translational activator of cytochrome c oxidase I)

Disease: Encephalopathy, Subacute Necrotizing, Juvenile
UMLS: C0751268
